Organism: Homo sapiens
Source: DisGeNET, curated associations
Class: Disease or Syndrome

Associated genes (15):
- CAT (catalase): score 0.30; CTD; 1 papers
- CCK (cholecystokinin): score 0.30; CTD; 1 papers
- DRD1 (dopamine receptor D1): score 0.30; CTD; 4 papers
- DRD2 (dopamine receptor D2): score 0.30; CTD; 3 papers
- DRD3 (dopamine receptor D3): score 0.30; CTD; 1 papers
- FOSB (FosB proto-oncogene, AP-1 transcription factor subunit): score 0.30; CTD; 1 papers
- GAD1 (glutamate decarboxylase 1): score 0.30; CTD; 1 papers
- GCH1 (GTP cyclohydrolase 1): score 0.30; CTD; 1 papers
- GDNF (glial cell derived neurotrophic factor): score 0.30; CTD; 1 papers
- PDYN (prodynorphin): score 0.30; CTD; 2 papers
- PENK (proenkephalin): score 0.30; CTD; 1 papers
- RASGRF1 (Ras protein specific guanine nucleotide releasing factor 1): score 0.30; CTD; 1 papers
- TH (tyrosine hydroxylase): score 0.30; CTD; 1 papers
- RGS9 (regulator of G protein signaling 9): score 0.30; CTD; 2 papers
- HOMER1 (homer scaffold protein 1): score 0.30; CTD; 1 papers

Disease: Dyskinesia, Medication-Induced
UMLS: C0751088
